RecQ family helicase-topoisomerase III complex
Macaca mulatta, Gene Ontology annotations

A complex containing a RecQ family helicase and a topoisomerase III homologue (a member of the topoisomerase type IA subfamily); may also include one or more additional proteins; conserved from E. coli to human.

Identifier: GO:0031422
Synonyms: RecQ helicase-Topo III complex
Parent terms: is a DNA helicase complex; part of chromosome
Aspect: cellular component
Evidence codes: IBA biological aspect of ancestor; IEA electronic annotation

Genes annotated directly (4):
- BLM (BLM RecQ like helicase): part of, IEA
- TOP3A (DNA topoisomerase III alpha): part of, IBA; IEA
- RMI2 (RecQ mediated genome instability 2): part of, IEA
- RMI1 (RecQ mediated genome instability 1): part of, IBA; IEA
